Organism: Homo sapiens
Source: DSigDB
Evidence: ChEMBL activity

Targets (2):
- ALDH1A1 (aldehyde dehydrogenase 1 family member A1): Potency 25118.9 nM
- HTT (huntingtin): Potency 3162.3 nM

Compound: artemisinin
